microRNA set: Icos
Species: Mus musculus
Database: miEAA, miRTarBase mature

microRNAs (1):
- mmu-miR-101a-3p
